Gene list: L-glutamate transmembrane transporter activity
Species: Homo sapiens
Database: Harmonizome dataset GO Molecular Function Annotations 2023
Description: Catalysis of the transfer of L-glutamate from one side of a membrane to the other. L-glutamate is the anion of 2-aminopentanedioic acid. (Gene Ontology, GO_0005313)
Link: http://amigo.geneontology.org/amigo/term/GO:0005313
Set type: molecular function
Association: gene-molecular function associations from curated gene annotations
Measurement: association by literature curation

Genes (13):
SLC1A3, SLC1A7, SLC17A6, SLC17A7, SLC7A11, SLC17A8, SLC1A2, SLC25A12, SLC1A6, SLC25A13, SLC25A18, SLC1A1, SLC25A22
